# NONMMUG030823

Organism: Mus musculus
Source: miEAA, NPInter mature

microRNAs (5):
mmu-miR-3064-5p mmu-miR-149-5p mmu-miR-218-5p mmu-miR-7002-3p mmu-miR-3085-3p
